Gene list: uchl1
Organism: Homo sapiens
Source: Harmonizome dataset GeneRIF Biological Term Annotations
Set type: biological term
Association: gene-biological term associations from literature-supported statements describing functions of genes
Measurement: association by literature curation
ubiquitin carboxyl-terminal esterase L1 (ubiquitin thiolesterase). The protein encoded by this gene belongs to the peptidase C12 family. This enzyme is a thiol protease that hydrolyzes a peptide bond at the C-terminal glycine of ubiquitin. This gene is specifically expressed in the neurons and in cells of the diffuse neuroendocrine system. Mutations in this gene may be associated with Parkinson disease.[provided by RefSeq, Sep 2009] (NCBI Entrez Gene Database, 7345)

Genes (27):
A2M, AKT1, BACE1, CDK1, CDK4, CDK5, COL1A2, GFAP, GIGYF2, HTRA2, IGFBP4, LAMP2, LRRK2, NCAM1, PCDH10, PHLPP1, PRKN, SLC6A4, SNCA, SPARC, SQSTM1, THBS1, TNFRSF10D, UCHL1, UCHL3,
USP24, USP40
